Organism: Caenorhabditis elegans
Source: WormEnrichr library GO Biological Process GeneRIF Predicted zscore
Set type: genes predicted for the term from their co-expression with genes already linked to it

Genes (200):
dmd-9, wdr-20, smp-1, pph-4.2, mex-5, nfyb-1, zyg-11, ccr-4, hmp-2, aipr-1, magi-1, nhr-66, snrp-200, rbr-2, toca-1, C50B6.3, ZC53.1, mig-5, vab-1, set-19, dpff-1, C49F5.6, T23F11.4, afd-1, asd-1,
hsf-1, sax-3, K10C3.4, T27F6.7, ceh-44, gld-3, tag-266, egl-27, efn-4, cbp-1, mbk-2, sam-10, ced-4, ceh-58, egl-26, ZK287.1, tres-1, F47G4.4, sax-7, ccz-1, cnt-2, pqn-41, set-14, nhr-274, C02F12.8,
let-92, F14B4.1, M01B12.4, ehbp-1, K09F5.6, num-1, cdc-14, F31A3.5, hmr-1, daf-18, ing-3, pie-1, csk-1, daf-1, R09F10.3, T20F5.6, flcn-1, sup-17, F43H9.3, F12A10.8, zfp-1, grk-1, pos-1, zif-1, F36D4.5,
let-526, F32D1.7, nono-1, rnp-1, dip-2, noca-1, set-16, lag-1, F38B7.3, dyf-17, peli-1, tol-1, R04E5.8, trcs-2, Y48G1C.12, unc-101, ztf-8, hmg-12, nyn-2, unc-84, Y119C1B.10, pig-1, lsy-22, lin-26, exc-4,
epc-1, tbp-1, elt-6, F20C5.6, miz-1, H25P19.1, ddr-2, dcap-2, C05E11.3, C32D5.10, F12F6.1, nhr-20, unc-71, F56C11.5, mrg-1, unc-26, W05H9.2, mei-1, sur-2, M01E5.3, maco-1, snx-27, F26G5.1, mex-6, ZK524.4,
meg-1, F55A12.5, C16H3.3, T10D4.6, inx-7, zag-1, Y57G11C.33, ZK484.3, tdpt-1, daf-19, mvb-12, rgs-1, cam-1, let-607, M151.7, Y69H2.7, F54D10.5, ehs-1, mtm-3, dpy-27, mig-14, aho-3, nfya-2, F31B9.3, kin-4,
F48A11.4, tcl-2, T09B9.1, madf-2, cash-1, psf-3, cyk-4, lat-1, C25A11.2, W09G3.6, F47D12.9, dsh-1, oma-2, ZK829.9, phac-1, ari-1.4, Y54G11A.9, pbrm-1, C33A11.2, zhp-4, puf-5, mes-4, picc-1, jmjd-2, bed-2,
baz-2, icp-1, F14H3.5, dpy-21, ekl-4, unc-40, mel-11, Y48E1C.1, sam-4, spn-4, mtm-9, puf-6, mdt-28, par-3, rin-1, zipt-11, kal-1, ash-2, F23D12.2, nlr-1, egg-6, otub-4, tmem-39, C05C10.5, hmg-20

Gene list: positive regulation of phosphorylation (GO:0042327)
